Prochlorococcus marinus subsp. marinus str. CCMP1375: curated Gene Ontology annotations
Source: UniProt-GOA
Evidence codes: ISS sequence or structural similarity

protein homodimerization activity (molecular function, GO:0042803)
- hemF (Oxygen-dependent coproporphyrinogen-III oxidase): enables, ISS

transaldolase activity (molecular function, GO:0004801)
- tal (Transaldolase): enables, ISS

carboxysome (cellular component, GO:0031470)
- csoS1 (Carboxysome shell protein CsoS1): located in, ISS

plasma membrane-derived thylakoid membrane (cellular component, GO:0031676)
- pcbH (Divinyl chlorophyll a/b light-harvesting protein PcbH): located in, ISS
